negative regulation of bone mineralization
Macaca mulatta, Gene Ontology annotations

Any process that stops, prevents, or reduces the frequency, rate or extent of bone mineralization.

Identifier: GO:0030502
Synonyms: down regulation of bone mineralization; down-regulation of bone mineralization; downregulation of bone mineralization
Parent terms: is a negative regulation of ossification; is a regulation of bone mineralization; is a negative regulation of biomineral tissue development
Regulates: negatively regulates bone mineralization
Child terms with annotated genes: negative regulation of bone mineralization involved in bone maturation (3)
Aspect: biological process
Evidence codes: IBA biological aspect of ancestor; IEA electronic annotation

Genes annotated directly (1):
- AHSG (alpha 2-HS glycoprotein): involved in, IBA

Genes annotated directly: involved in, IEA (7):
BCOR, CCR1, ECM1, FGF23, GREM1, PTK2B, SRGN

Further genes annotated to more specific terms (2):
- RFLNA (refilin A)
- RFLNB (refilin B)
